Transcription factor: DTX1 (deltex E3 ubiquitin ligase 1)
Species: Homo sapiens
Database: TransmiR v3, literature

Activated microRNAs (1):
- hsa-mir-21: PMID 23451269
